Transcription factor: ARID4B (AT-rich interaction domain 4B) (part 2 of 3)
Species: Homo sapiens
Database: TFLink, small- and large-scale evidence

Targets, continued:
GPATCH3 GPATCH4 GPATCH8 GPBP1 GPBP1L1 GPC1 GPC6 GPCPD1 GPD1 GPD1L GPER1 GPHA2 GPHN GPHRA GPHRB GPI GPKOW GPLD1 GPN1 GPN2 GPN3 GPNMB GPR107 GPR108 GPR137
GPR137C GPR146 GPR155 GPR156 GPR158 GPR160 GPR162 GPR17 GPR176 GPR19 GPR21 GPR3 GPR35 GPR37L1 GPR6 GPRC5A GPRC5B GPRC5C GPRIN1 GPS1 GPS2 GPSM1 GPSM2 GPSM3 GPT
GPT2 GPX1 GPX2 GPX3 GPX4 GRAMD1A GRAMD1C GRAMD2B GRAMD4 GRB2 GRB7 GREB1 GRHL1 GRHPR GRIA2 GRIFIN GRIK4 GRIN1 GRIN2A GRIN3B GRINA GRK2 GRK3 GRK4 GRK6
GRM1 GRM2 GRN GRPEL1 GRPEL2 GRSF1 GRWD1 GSAP GSDMA GSDMB GSDMD GSE1 GSK3A GSKIP GSN GSPT1 GSR GSS GSTA4 GSTCD GSTK1 GSTM2 GSTM3 GSTM4 GSTO1
GSTO2 GSTZ1 GSX1 GTF2A1 GTF2A2 GTF2B GTF2E1 GTF2E2 GTF2F1 GTF2F2 GTF2H1 GTF2H2C GTF2H3 GTF2H4 GTF2H5 GTF2I GTF2IRD1 GTF3C1 GTF3C2 GTF3C3 GTF3C4 GTF3C5 GTF3C6 GTPBP1 GTPBP10
GTPBP2 GTPBP3 GTPBP4 GTPBP6 GTPBP8 GTSE1 GUCD1 GUCY1A2 GUF1 GUSB GVQW3 GXYLT1 GXYLT2 GYS1 H1-10 H1-2 H1-4 H1-5 H2AC11 H2AC20 H2AC4 H2AC7 H2AX H2AZ1 H2AZ2
H2BC15 H2BC17 H2BC18 H2BC21 H2BC4 H2BC5 H3-3A H3C1 H3C15 H4C1 H6PD HAAO HABP4 HACD1 HACD2 HACD3 HACE1 HACL1 HADH HADHA HADHB HAGH HAL HAMP HAPLN1
HAPSTR1 HARBI1 HARS1 HARS2 HAS3 HASPIN HAT1 HAUS1 HAUS2 HAUS3 HAUS4 HAUS5 HAUS7 HAUS8 HAVCR2 HAX1 HBEGF HBP1 HBS1L HCCS HCFC1 HCFC1R1 HCFC2 HCN3 HDAC1
HDAC10 HDAC11 HDAC2 HDAC3 HDAC4 HDAC5 HDAC6 HDAC7 HDAC8 HDDC3 HDGF HDHD2 HDLBP HEATR1 HEATR3 HEATR4 HEATR5A HEATR5B HEBP2 HECA HECTD1 HECTD3 HECTD4 HEG1 HELB
HELLS HELQ HELZ2 HEMK1 HEMK2 HERC1 HERC3 HERC4 HERC5 HERC6 HERPUD1 HERPUD2 HES1 HES4 HEXA HEXD HEXIM1 HEXIM2 HEY1 HEY2 HGD HGFAC HGH1 HGS HGSNAT
HHATL HIBADH HIBCH HIC1 HIC2 HID1 HIF1A HIF1AN HIGD1A HIGD2A HIGD2B HIKESHI HILPDA HINFP HINT1 HINT3 HIP1 HIP1R HIPK1 HIPK2 HIRA HIRIP3 HIVEP1 HJURP HJV
HK2 HLA-A HLA-DMA HLCS HLF HM13 HMBOX1 HMBS HMCES HMG20B HMGA1 HMGB1 HMGB3 HMGCL HMGCR HMGCS1 HMGN1 HMGN2 HMGN3 HMGN4 HMGXB3 HMGXB4 HMOX1 HMOX2 HMX2
HNF1A HNF4A HNF4G HNRNPA0 HNRNPA1 HNRNPA2B1 HNRNPA3 HNRNPAB HNRNPC HNRNPD HNRNPDL HNRNPF HNRNPH1 HNRNPH2 HNRNPH3 HNRNPK HNRNPL HNRNPLL HNRNPM HNRNPR HNRNPU HNRNPUL1 HNRNPUL2 HNRNPUL2-BSCL2 HOGA1
HOMER1 HOMER2 HOMEZ HOOK2 HOXA13 HOXA4 HOXA6 HOXB5 HOXC10 HOXC5 HOXC6 HOXC9 HP1BP3 HPCAL1 HPD HPF1 HPN HPR HPRT1 HPS1 HPS3 HPS4 HPS5 HPS6 HPX
HRAS HRC HRCT1 HRH3 HRK HROB HS1BP3 HS2ST1 HS3ST2 HS3ST3B1 HS3ST5 HSBP1 HSBP1L1 HSCB HSD11B1L HSD11B2 HSD17B10 HSD17B11 HSD17B12 HSD17B14 HSD17B2 HSD17B4 HSD17B6 HSD17B7 HSD3B7
HSDL1 HSDL2 HSF1 HSF2BP HSF4 HSH2D HSP90AA1 HSP90AB1 HSP90B1 HSPA1A HSPA1B HSPA1L HSPA4L HSPA5 HSPA8 HSPA9 HSPB1 HSPB9 HSPBAP1 HSPBP1 HSPD1 HSPE1 HSPE1-MOB4 HSPH1 HTD2
HTR1A HTR5A HTRA2 HTT HUS1 HUWE1 HVCN1 HYAL2 HYAL3 HYCC1 HYCC2 HYDIN HYKK HYOU1 HYPK IAH1 IARS1 IARS2 IBA57 ICAM1 ICAM3 ICAM5 ICE1 ICE2 ICMT
ID1 ID2 ID3 IDE IDH1 IDH2 IDH3A IDH3B IDH3G IDNK IER2 IER5 IER5L IFFO1 IFFO2 IFI27L1 IFI35 IFI6 IFIH1 IFIT1 IFIT2 IFITM2 IFITM3 IFNAR1 IFNGR1
IFRD1 IFRD2 IFT122 IFT140 IFT172 IFT20 IFT22 IFT25 IFT38 IFT46 IFT52 IFT54 IFT56 IFT57 IFT70B IFT74 IFT80 IFT81 IFT88 IFTAP IGDCC3 IGDCC4 IGF1R IGF2 IGF2BP2
IGF2BP3 IGF2R IGFALS IGFBP1 IGFBP3 IGFBP6 IGFL4 IGFLR1 IGHMBP2 IGKV6D-41 IGLV1-51 IGLV6-57 IGSF11 IGSF23 IGSF8 IGSF9 IK IKBIP IKBKB IKBKE IKBKG IKZF3 IKZF4 IKZF5 IL10RB
IL11RA IL13RA1 IL17D IL17RA IL17RB IL17RC IL17RD IL17REL IL18R1 IL1R1 IL32 IL34 IL40 IL4I1 IL4R IL5 IL5RA IL6R IL6ST IL7 ILF2 ILF3 ILK ILRUN IMMP2L
IMMT IMP3 IMP4 IMPA1 IMPA2 IMPACT IMPDH2 IMPG1 INAFM1 INAVA INCA1 INCENP INF2 ING1 ING3 ING4 ING5 INHBE INIP INKA1 INKA2 INO80 INO80B INO80B-WBP1 INO80C
INO80D INO80E INPP1 INPP4A INPP5A INPP5B INPP5D INPP5E INPP5F INPP5K INPPL1 INSIG2 INSL6 INSR INSYN1 INTS1 INTS11 INTS12 INTS14 INTS3 INTS4 INTS5 INTS6 INTS7 INTS8
INTS9 INTU INVS IP6K1 IP6K2 IPMK IPO11 IPO13 IPO4 IPO5 IPO7 IPO8 IPPK IQANK1 IQCB1 IQCE IQCH IQCK IQCN IQGAP1 IQGAP2 IQGAP3 IQSEC1 IQSEC3 IQUB
IRAK1BP1 IRAK4 IREB2 IRF2 IRF2BP2 IRF2BPL IRF3 IRF9 IRGQ IRS4 ISCA2 ISCU ISG15 ISG20 ISG20L2 ISL2 ISLR2 ISM1 ISM2 ISOC1 ISOC2 IST1 ISY1 ISYNA1 ITCH
ITFG1 ITFG2 ITGA1 ITGA10 ITGA3 ITGA6 ITGA7 ITGAE ITGAL ITGAV ITGB1 ITGB1BP1 ITGB2 ITGB3BP ITGB4 ITGB5 ITGB7 ITGB8 ITIH1 ITIH4 ITK ITLN2 ITM2C ITPA ITPK1
ITPKA ITPKC ITPR1 ITPR2 ITPR3 ITSN1 ITSN2 IVD IVNS1ABP IWS1 IZUMO4 JADE1 JADE2 JAG1 JAGN1 JAK2 JAK3 JAM3 JARID2 JDP2 JMJD1C JMJD4 JMJD6 JMJD7 JMY
JOSD1 JOSD2 JPT1 JRK JRKL JSRP1 JTB JUN JUNB JUND JUP KALRN KANK1 KANK3 KANK4 KANSL1 KANSL1L KANSL2 KANSL3 KANTR KAT14 KAT2A KAT2B KAT5 KAT7
KAT8 KATNA1 KATNB1 KATNBL1 KATNIP KAZALD1 KAZN KBTBD2 KBTBD4 KBTBD6 KBTBD7 KBTBD8 KCNAB2 KCNB1 KCNC1 KCNC3 KCNC4 KCNH1 KCNH2 KCNH6 KCNIP2 KCNIP3 KCNJ10 KCNJ11 KCNK12
KCNK7 KCNMB4 KCNQ2 KCTD10 KCTD13 KCTD14 KCTD15 KCTD16 KCTD18 KCTD19 KCTD20 KCTD3 KCTD5 KCTD6 KCTD7 KCTD8 KCTD9 KDELR1 KDELR2 KDF1 KDM1A KDM1B KDM2A KDM2B KDM3A
KDM3B KDM4A KDM4B KDM4C KDM4D KDM5A KDM5B KDM5C KDM6A KDM6B KDM7A KDM8 KDSR KEAP1 KGD4 KHDC4 KHDRBS1 KHDRBS3 KHK KHNYN KIAA0232 KIAA0319 KIAA0513 KIAA0586 KIAA0753
KIAA0825 KIAA1143 KIAA1191 KIAA1217 KIAA1586 KIAA1614 KIAA1671 KIAA1958 KIAA2013 KICS2 KIDINS220 KIF11 KIF12 KIF14 KIF15 KIF16B KIF17 KIF18A KIF18B KIF1C KIF20A KIF20B KIF21B KIF22 KIF23
KIF27 KIF2A KIF2C KIF3A KIF3B KIF4A KIF9 KIFAP3 KIFBP KIFC1 KIFC2 KIFC3 KIN KIRREL3 KISS1R KIZ KLC1 KLC2 KLC4 KLF10 KLF11 KLF13 KLF15 KLF16 KLF2
KLF3 KLF5 KLF6 KLHDC10 KLHDC2 KLHDC3 KLHDC4 KLHDC7A KLHDC8A KLHDC8B KLHDC9 KLHL11 KLHL12 KLHL17 KLHL18 KLHL20 KLHL21 KLHL22 KLHL23 KLHL24 KLHL25 KLHL26 KLHL27 KLHL28 KLHL32
KLHL36 KLHL38 KLHL41 KLHL42 KLHL5 KLHL7 KLKB1 KLLN KLRG1 KMO KMT2A KMT2B KMT2C KMT2D KMT5A KMT5B KMT5C KNL1 KNOP1 KNSTRN KNTC1 KPNA1 KPNA2 KPNA3 KPNA4
KPNA5 KPNA6 KPNA7 KPNB1 KPTN KRABD2 KRABD3 KRABD4 KRABD5 KRAS KRCC1 KRI1 KRIT1 KRR1 KRT10 KRT10-AS1 KRT15 KRT18 KRT8 KRTAP3-1 KRTCAP2 KSR1 KTI12 KXD1 KYAT1
KYAT3 KYNU L3MBTL1 L3MBTL2 L3MBTL4 LACTB LACTB2 LACTBL1 LAD1 LAMA3 LAMB2 LAMC1 LAMP1 LAMP2 LAMP3 LAMTOR1 LAMTOR2 LAMTOR3 LAMTOR4 LAMTOR5 LANCL1 LANCL2 LAP3 LAPTM4B LARGE1
LARGE2 LARP1 LARP1B LARP4 LARP4B LARP7 LARS1 LARS2 LAS1L LASP1 LATS1 LATS2 LAX1 LBHD1 LBX2 LCK LCLAT1 LCMT1 LCN10 LCN15 LCN8 LCORL LDAF1 LDAH LDB1
LDHA LDHD LDLR LDLRAD1 LDLRAD4 LDLRAP1 LEF1 LEKR1 LEMD1 LEMD2 LEMD3 LENG1 LENG8 LEO1 LEPROTL1 LETM1 LETM2 LETMD1 LFNG LGALS1 LGALS3 LGALS3BP LGALS8 LGALSL LGI3
LGI4 LGMN LGR4 LGR5 LGR6 LHFPL2 LHFPL4 LHFPL5 LHPP LHX3 LHX9 LIAT1 LIG1 LIG3 LIG4 LIMD1 LIMD2 LIME1 LIMK1 LIMK2 LIMS1 LIMS2 LIN28B LIN37 LIN52
LIN54 LIN7B LIN7C LIN9 LINS1 LIPC LIPG LIPT1 LITAFD LLGL2 LLPH LMAN1L LMAN2 LMAN2L LMBR1 LMBRD1 LMBRD2 LMCD1 LMF2 LMLN LMNA LMNB1 LMNB2 LMNTD2 LMO1
LMO4 LMO7 LMTK1 LMTK2 LNP1 LNPK LOC102724594 LOC441493 LONP1 LONP2 LONRF1 LONRF3 LOX LOXL1 LPAR6 LPCAT1 LPCAT2 LPCAT3 LPCAT4 LPGAT1 LPIN1 LPIN2 LPIN3 LPXN LRATD1
LRCH1 LRCH3 LRCH4 LRFN3 LRG1 LRIF1 LRIG1 LRIG3 LRMDA LRP1 LRP10 LRP11 LRP12 LRP2BP LRP3 LRP4 LRP5L LRP6 LRPAP1 LRPPRC LRR1 LRRC1 LRRC14 LRRC15 LRRC23
LRRC27 LRRC28 LRRC34 LRRC36 LRRC37A3 LRRC37B LRRC40 LRRC41 LRRC42 LRRC43 LRRC45 LRRC46 LRRC47 LRRC49 LRRC56 LRRC57 LRRC59 LRRC61 LRRC70 LRRC71 LRRC74B LRRC75B LRRC8A LRRC8C LRRC8D
LRRC8E LRRCC1 LRRD1 LRRFIP2 LRRIQ1 LRRIQ3 LRRK1 LRSAM1 LRTM2 LRTOMT LRWD1 LSAMP LSG1 LSM10 LSM11 LSM14A LSM14B LSM2 LSM4 LSM5 LSM6 LSM7 LSM8 LSR LSS
LST1 LTA4H LTAP1 LTBP1 LTBP3 LTBP4 LTBR LTN1 LTO1 LTV1 LUC7L LUZP1 LY6G5C LYAR LYN LYNX1 LYPD5 LYPLA2 LYRM1 LYRM2 LYRM4 LYSET LYSMD1 LYSMD3 LYZ
LZIC LZTFL1 LZTR1 LZTS1 LZTS2 LZTS3 M6PR MAB21L3 MAB21L4 MACF1 MACO1 MACROD1 MACROH2A1 MACROH2A2 MAD1L1 MAD2L1 MAD2L1BP MAD2L2 MADCAM1 MAEA MAF MAF1 MAFA MAFB MAFF
MAFG MAFK MAG MAGED1 MAGED2 MAGEF1 MAGI3 MAGOH MAGOHB MAGT1 MAIP1 MAK MAK16 MAL2 MALSU1 MALT1 MAML1 MAML2 MAML3 MAN1A1 MAN1A2 MAN1B1 MAN2A1 MAN2A2 MAN2B1
MAN2B2 MAN2C1 MANBAL MANEAL MANF MAP1A MAP1B MAP1LC3B MAP1S MAP2K1 MAP2K2 MAP2K3 MAP2K4 MAP2K5 MAP3K10 MAP3K11 MAP3K12 MAP3K13 MAP3K14 MAP3K2 MAP3K20 MAP3K3 MAP3K4 MAP3K5 MAP3K6
MAP3K7 MAP3K8 MAP3K9 MAP4 MAP4K1 MAP4K2 MAP4K3 MAP4K4 MAP4K5 MAP7D1 MAPK1 MAPK11 MAPK12 MAPK13 MAPK14 MAPK1IP1L MAPK6 MAPK7 MAPK8 MAPK8IP1 MAPK8IP2 MAPK8IP3 MAPKAP1 MAPKAPK3 MAPKAPK5
MAPKBP1 MAPRE2 MAPRE3 MARCHF10 MARCHF2 MARCHF3 MARCHF4 MARCHF5 MARCHF6 MARCHF7 MARCHF8 MARCHF9 MARCKSL1 MARK2 MARK3 MARK4 MARS1 MARS2 MARVELD2 MASP1 MASP2 MAST1 MAST2 MAST4 MASTL
MAT1A MAT2A MAT2B MATCAP1 MATCAP2 MATK MATN1 MATN3 MATR3 MAU2 MAX MAZ MB MB21D2 MBD1 MBD2 MBD3 MBD4 MBD5 MBD6 MBIP MBLAC1 MBLAC2 MBNL1 MBNL2
MBNL3 MBOAT7 MBP MBTPS1 MBTPS2 MC3R MC5R MCAM MCAT MCC MCCC1 MCCC2 MCEE MCF2L MCFD2 MCIDAS MCL1 MCM10 MCM2 MCM3 MCM3AP MCM4 MCM5 MCM6 MCM7
MCM8 MCMBP MCOLN1 MCPH1 MCRIP1 MCRIP2 MCRS1 MCTP2 MCU MCUB MCUR1 MDC1 MDH1B MDH2 MDK MDM2 MDM4 MDN1 MDP1 MDS2 MEA1 MEAF6 MEAK7 MECP2 MECR
MED1 MED10 MED11 MED12L MED13 MED13L MED14 MED15 MED17 MED18 MED20 MED22 MED23 MED24 MED25 MED26 MED27 MED28 MED31 MED4 MED6 MED7 MED8 MED9 MEF2A
MEF2B MEF2D MEGF8 MEGF9 MEIG1 MEIS1 MEIS2 MELK MEMO1 MEN1 MEP1A MEPCE MERTK MESD MEST MET METAP1 METAP1D METAP2 METRN METTL1 METTL13 METTL14 METTL15 METTL16
METTL18 METTL21A METTL22 METTL23 METTL25 METTL25B METTL26 METTL27 METTL2A METTL2B METTL3 METTL4 METTL5 METTL6 METTL8 METTL9 MEX3A MEX3B MEX3C MEX3D MFAP1 MFAP3 MFAP3L MFF MFGE8
MFN1 MFN2 MFSD1 MFSD11 MFSD12 MFSD2A MFSD6 MGA MGAT1 MGAT2 MGAT4A MGAT4B MGAT5 MGAT5B MGME1 MGRN1 MGST1 MGST2 MIA2 MIA3 MIB1 MIB2 MICAL1 MICAL2 MICAL3
MICALL2 MICB MICOS10 MICOS10-NBL1 MICOS13 MICU1 MICU2 MID1IP1 MIDEAS MIDN MIEF1 MIEF2 MIEN1 MIER1 MIER3 MIF4GD MIGA1 MIGA2 MIIP MIMS1 MINDY1 MINDY3 MINK1 MINPP1 MIPEP
MIPOL1 MIR1915HG MIS12 MIS18A MIS18BP1 MISFA MISO1 MISP3 MITD1 MIX23 MKI67 MKKS MKLN1 MKNK1 MKNK2 MKRN1 MKRN2 MKS1 MLEC MLF1 MLF2 MLLT1 MLLT10 MLLT3 MLLT6
MLNR MLPH MLST8 MLXIP MLXIPL MLYCD MMAB MMACHC MMD MMP11 MMP15 MMP25 MMRN2 MMS19 MMS22L MMUT MNAT1 MND1 MNMIP1 MNS1 MNT MOAP1 MOB1A MOB1B MOB3A
MOB3B MOB4 MOCOS MOCS1 MOCS2 MOGAT1 MOGAT3 MOGS MOK MON1A MON1B MON2 MORC2 MORC3 MORC4 MORF4L1 MORF4L2 MORN2 MORN3 MORN4 MORN5 MOSMO MOSPD1 MOSPD2 MOSPD3
MOV10L1 MPC1 MPC2 MPG MPHOSPH10 MPHOSPH8 MPHOSPH9 MPI MPIG6B MPLKIP MPND MPP1 MPPE1 MPPED2 MPRIP MPST MPV17 MPV17L MPV17L2 MPZL1 MPZL3 MRAS MRE11 MRFAP1 MRFAP1L1
MRGBP MRI1 MRM1 MRM2 MRM3 MRNIP MRO MROH1 MROH8 MRPL1 MRPL10 MRPL11 MRPL12 MRPL13 MRPL15 MRPL16 MRPL17 MRPL18 MRPL19 MRPL2 MRPL20 MRPL21 MRPL24 MRPL27 MRPL28
MRPL3 MRPL30 MRPL32 MRPL33 MRPL34 MRPL35 MRPL36 MRPL38 MRPL39 MRPL4 MRPL40 MRPL41 MRPL43 MRPL44 MRPL45 MRPL46 MRPL47 MRPL48 MRPL49 MRPL50 MRPL51 MRPL52 MRPL53 MRPL54 MRPL55
MRPL57 MRPL58 MRPL9 MRPS10 MRPS11 MRPS12 MRPS14 MRPS15 MRPS16 MRPS17 MRPS18A MRPS18B MRPS18C MRPS2 MRPS21 MRPS23 MRPS24 MRPS25 MRPS26 MRPS27 MRPS28 MRPS30 MRPS31 MRPS33 MRPS34
MRPS35 MRPS6 MRPS9 MRRF MRTFA MRTFB MRTO4 MSANTD2 MSANTD3 MSH2 MSH3 MSH5 MSH6 MSI2 MSL2 MSL3 MSMO1 MSRB1 MST1 MST1R MSTO1 MSX1 MT1G MT1X MT2A
MTA1 MTA2 MTA3 MTAP MTARC1 MTARC2 MTBP MTCH1 MTCL1 MTCL2 MTDH MTERF1 MTERF2 MTERF3 MTERF4 MTF1 MTF2 MTFMT MTFP1 MTFR1 MTFR1L MTFR2 MTG1 MTG2 MTHFD1
MTHFD1L MTHFD2 MTHFD2L MTHFR MTIF2 MTIF3 MTLN MTM1 MTMR11 MTMR12 MTMR14 MTMR2 MTMR4 MTMR9 MTNAP1 MTOR MTPN MTR MTRES1 MTREX MTRF1 MTRF1L MTRFR MTRR MTSS1
MTTP MTUS1 MTX1 MTX2 MUC3A MUL1 MUS81 MVB12A MVB12B MVD MVK MVP MX1 MXD1 MXD3 MXD4 MXI1 MXRA7 MXRA8 MYADM MYBBP1A MYBL1 MYBL2 MYBPC1 MYC
MYCBP MYCBP2 MYCL MYCN MYD88 MYDGF MYEOV MYG1 MYH10 MYH7 MYH7B MYH9 MYL12A MYL5 MYL6 MYL6B MYLIP MYLK MYNN MYO10 MYO15A MYO15B MYO18A MYO19 MYO1A
MYO1B MYO1C MYO1E MYO5B MYO5C MYO7A MYO9B MYOM1 MYOM3 MYORG MYPOP MYRF MYSM1 MZT1 MZT2A MZT2B N4BP1 N4BP2L1 N4BP2L2 NAA15 NAA20 NAA30 NAA35 NAA38 NAA40
NAA50 NAA80 NAAA NAALADL1 NAB2 NABP1 NABP2 NACA NACC1 NACC2 NADK2 NADSYN1 NAE1 NAF1 NAGK NAGLU NAGPA NALF2 NAMPT NANP NANS NAP1L4 NAPA NAPB NAPG
NARF NARS1 NARS2 NASP NAT1 NAT10 NAT14 NAT8 NAT9 NATD1 NAV2 NAXD NBAS NBEA NBEAL2 NBL1 NBN NBPF1 NBPF11 NBPF12 NBPF14 NBPF15 NBPF19 NBPF3 NBPF9
NBR1 NCAPD2 NCAPD3 NCAPG NCAPG2 NCAPH NCAPH2 NCBP1 NCBP2 NCBP2AS2 NCBP2L NCBP3 NCEH1 NCK1 NCKAP5L NCKIPSD NCLN NCOA1 NCOA4 NCOA5 NCOA6 NCOA7 NCOR1 NCOR2 NCR3LG1
NCSTN NDC1 NDC80 NDE1 NDEL1 NDFIP1 NDFIP2 NDOR1 NDRG1 NDRG2 NDRG3 NDST1 NDST2 NDUFA10 NDUFA11 NDUFA12 NDUFA13 NDUFA2 NDUFA3 NDUFA5 NDUFA6 NDUFA7 NDUFA8 NDUFA9 NDUFAB1
NDUFAF1 NDUFAF2 NDUFAF3 NDUFAF4 NDUFAF5 NDUFAF6 NDUFAF7 NDUFAF8 NDUFB10 NDUFB2 NDUFB3 NDUFB5 NDUFB6 NDUFB7 NDUFB9 NDUFC1 NDUFC2 NDUFC2-KCTD14 NDUFS1 NDUFS2 NDUFS3 NDUFS5 NDUFS6 NDUFS7 NDUFS8
NDUFV1 NDUFV2 NDUFV3 NECAB2 NECAB3 NECAP1 NECAP2 NECTIN1 NECTIN4 NEDD1 NEDD4 NEDD4L NEDD8 NEDD8-MDP1 NEDD9 NEIL2 NEIL3 NEK1 NEK10 NEK11 NEK2 NEK4 NEK5 NEK6 NEK7
NEK8 NEK9 NELFA NELFB NELFCD NELFE NEMF NEMP1 NEMP2 NES NET1 NETO2 NEU1 NEU3 NEU4 NEURL1 NEURL2 NEURL3 NEURL4 NEUROD4 NF1 NFAT5 NFATC2IP NFATC3 NFE2L1
NFE2L2 NFIA NFIB NFIC NFIL3 NFIX NFKB1 NFKB2 NFKBIA NFKBIB NFKBID NFKBIE NFKBIL1 NFKBIZ NFRKB NFS1 NFU1 NFX1 NFXL1 NFYA NFYB NFYC NGEF NGFR NGLY1
NGRN NHEJ1 NHERF1 NHERF2 NHLRC1 NHLRC4 NHP2 NHSL1 NHSL3 NIBAN2 NICN1 NIF3L1 NIFK NIM1K NIN NINJ1 NINL NIP7 NIPA1 NIPA2 NIPAL2 NIPAL3 NIPBL NIPSNAP2 NISCH
NIT1 NIT2 NKAIN1 NKAIN4 NKAP NKAPD1 NKD1 NKIRAS1 NKIRAS2 NKPD1 NKTR NKX2-1 NLE1 NLGN2 NLK NLN NLRC4 NLRC5 NLRP1 NLRP12 NLRP14 NLRX1 NMD3 NME1 NME2
NME4 NME6 NME7 NME9 NMNAT1 NMRAL1 NMRK1 NMT1 NMT2 NMU NNT NOA1 NOAZFP NOB1 NOC2L NOC3L NOC4L NOCT NODAL NOL10 NOL11 NOL12 NOL3 NOL4L NOL6
NOL7 NOL8 NOL9 NOLC1 NOM1 NOMO1 NOMO2 NOMO3 NONO NOP10 NOP14 NOP16 NOP2 NOP53 NOP56 NOP58 NOP9 NOPCHAP1 NOS3 NOSIP NOTCH2 NOTCH2NLA NOTUM NOXA1 NOXO1
NPAT NPC1 NPC1L1 NPC2 NPDC1 NPHP1 NPHP3 NPHP4 NPHS1 NPIPB2 NPLOC4 NPM1 NPM2 NPM3 NPPB NPPC NPR1 NPRL2 NPRL3 NPTN NPTX1 NPTXR NPW NQO1 NQO2
NR0B2 NR1D1 NR1D2 NR1H2 NR1H3 NR1H4 NR1I3 NR2C1 NR2C2 NR2C2AP NR2E1 NR2F1 NR2F2 NR2F6 NR3C1 NR4A1 NR4A2 NR4A3 NR5A2 NR6A1 NRARP NRAS NRBF2 NRBP1 NRDC
NRDE2 NREP NRF1 NRG2 NRG4 NRGN NRIP1 NRIP3 NRL NRM NRN1L NRP1 NRSN2 NSA2 NSD2 NSD3 NSDHL NSFL1C NSG2 NSL1 NSMCE1 NSMCE2 NSMCE3 NSMCE4A NSMF
NSRP1 NSUN2 NSUN3 NSUN4 NSUN5 NSUN6 NT5C3A NT5DC1 NT5DC2 NT5DC3 NT5M NTAN1 NTAQ1 NTHL1 NTMT1 NTN4 NUAK2 NUB1 NUBP1 NUBP2 NUBPL NUCB2 NUCLEOLIN NUDC NUDCD1
NUDCD3 NUDT1 NUDT13 NUDT15 NUDT16 NUDT16L1 NUDT17 NUDT18 NUDT19 NUDT2 NUDT21 NUDT22 NUDT3 NUDT4 NUDT4B NUDT6 NUDT7 NUDT8 NUDT9 NUF2 NUFIP1 NUFIP2 NUMA1 NUMB NUP107
NUP133 NUP153 NUP155 NUP160 NUP188 NUP205 NUP214 NUP35 NUP37 NUP42 NUP43 NUP50 NUP54 NUP58 NUP62 NUP62CL NUP88 NUP93 NUPR1 NUS1 NUSAP1 NUTF2 NUTM1 NVL NXF1
NXN NXT1 NYAP1 NYAP2 NYNRIN OAF OARD1 OAS1 OAS3 OAT OAZ1 OAZ2 OAZ3 OBSCN-AS1 OBSL1 OCC1 OCLN OCRL ODAD1 ODAD3 ODAD4 ODC1 ODF2 ODR4 OGA
OGDH OGDHL OGFOD1 OGFOD2 OGFOD3 OGFR OGG1 OGT OIP5 OLA1 OLFM1 OLFM3 OLFML2B OLFML3 OMA1 ONECUT1 ONECUT2 OPA1 OPLAH OPRM1 OPTN ORAI1 ORAI2 ORC1 ORC2
ORC3 ORC4 ORC5 ORC6 ORM1 ORMDL3 OS9 OSBP2 OSBPL10 OSBPL11 OSBPL2 OSBPL6 OSBPL7 OSBPL8 OSBPL9 OSCAR OSCP1 OSER1 OSGEP OSGEPL1 OSGIN1 OSMR OSR2 OST4 OSTC
OSTF1 OSTM1 OTOP2 OTUB1 OTUB2 OTUD1 OTUD4 OTUD5 OTUD6B OTUD7B OTULIN OVCA2 OVGP1 OXA1L OXCT1 OXLD1 OXNAD1 OXR1 OXSM OXTR P2RX5 P2RX6 P2RX7 P2RY6 P2RY8
P3H1 P3H2 P3H4 P4HA1 P4HB PA2G4 PAAF1 PAAT PABIR1 PABIR2 PABIR3 PABPC1 PABPC1L PABPC4 PABPN1 PACC1 PACRG PACRGL PACS2 PACSIN2 PAFAH1B1 PAFAH1B2 PAFAH1B3 PAFAH2 PAG1
PAH PAICS PAIP1 PAIP2 PAK2 PALB2 PALLD PALM PALM2AKAP2 PALM3 PALMD PALS2 PAM16 PANK1 PANK2 PANK3 PANK4 PANO1 PANX1 PAPOLA PAPOLG PAPSS1 PAQR4 PAQR9 PARD3
PARD6A PARD6G PARG PARK7 PARL PARN PARP1 PARP10 PARP12 PARP16 PARP2 PARP3 PARPBP PARS2 PASK PATJ PATL1 PATL2 PATZ1 PAWR PAXBP1 PBK PBLD PBRM1 PBX1
PBX2 PBX3 PBXIP1 PC PCBD2 PCBP2 PCBP4 PCCA PCCB PCDH1 PCDH9 PCDHB13 PCDHB2 PCDHB6 PCDHB8 PCED1A PCF11 PCGF1 PCGF2 PCGF3 PCGF5 PCID2 PCIF1 PCK1 PCK2
PCLAF PCM1 PCMT1 PCMTD1 PCMTD2 PCNA PCNP PCNT PCNX1 PCNX3 PCNX4 PCOLCE PCSK1 PCSK1N PCSK4 PCSK6 PCSK7 PCSK9 PCYOX1 PCYOX1L PCYT1A PCYT2 PDAP1 PDCD1 PDCD10
PDCD11 PDCD2 PDCD2L PDCD6 PDCD6IP PDCD7 PDCL3 PDE11A PDE12 PDE3B PDE4A PDE4C PDE4DIP PDE6D PDE7A PDE8A PDE9A PDF PDGFB PDGFC PDGFD PDGFRB PDHA1 PDHB PDIA3
PDIA4 PDIA5 PDIA6 PDIK1L PDK1 PDK2 PDK4 PDLIM1 PDLIM2 PDLIM3 PDLIM5 PDLIM7 PDP1 PDP2 PDPK1 PDPR PDRG1 PDS5A PDS5B PDSS1 PDSS2 PDXDC1 PDXP PDZD11 PDZD7
PDZD8 PDZD9 PDZK1 PDZK1IP1 PEAK3 PEBP1 PEBP4 PECR PEDS1 PEDS1-UBE2V1 PEG10 PELI1 PELO PELP1 PEMT PEPD PER1 PER2 PER3 PES1 PET100 PET117 PEX1 PEX10 PEX11A
PEX11B PEX12 PEX14 PEX16 PEX19 PEX2 PEX26 PEX3 PEX39 PEX5L PEX6 PFAS PFDN2 PFDN4 PFDN5 PFDN6 PFKFB3 PFKFB4 PFKL PFKM PFN2 PGAM5 PGAP2 PGAP3 PGAP4
PGAP6 PGBD1 PGBD3 PGBD4 PGBD5 PGC PGCKA1 PGD PGF PGGT1B PGK1 PGLYRP2 PGM2 PGM2L1 PGM3 PGP PGRMC1 PGRMC2 PGS1 PHACTR4 PHAF1 PHAX PHB1 PHB2 PHC1
PHC2 PHC3 PHETA1 PHF1 PHF10 PHF12 PHF13 PHF19 PHF20L1 PHF21A PHF23 PHF5A PHF6 PHF7 PHGDH PHIP PHKA1 PHKB PHKG2 PHLDA1 PHLDA2 PHLDA3 PHLDB1 PHLDB2 PHLPP1
PHLPP2 PHOSPHO1 PHOSPHO2 PHPT1 PHRF1 PHTF2 PHYH PHYHIPL PI4K2A PI4K2B PI4KA PIAS1 PIAS3 PIAS4 PIBF1 PICALM PICK1 PIDD1 PIERCE1 PIERCE2 PIEZO1 PIEZO2 PIF1 PIGA PIGB
PIGBOS1 PIGC PIGF PIGG PIGH PIGK PIGL PIGM PIGN PIGO PIGQ PIGS PIGT PIGU PIGV PIGW PIGX PIH1D1 PIH1D2 PIK3C2A PIK3C3 PIK3CA PIK3CB PIK3IP1 PIK3R1
PIK3R2 PIK3R3 PIK3R4 PIKFYVE PIM1 PIM2 PIM3 PIMREG PIN1 PINK1 PINX1 PIP4K2A PIP4K2B PIP4K2C PIP4P1 PIP4P2 PIP5K1B PIP5K1C PIP5KL1 PIPOX PIR PISD PITHD1 PITPNA PITPNB
PITPNC1 PITPNM1 PITPNM2 PITPNM3 PITRM1 PITX1 PITX3 PIWIL2 PJA1 PJA2 PJVK PKD1 PKD1L2 PKD2 PKIB PKIG PKLR PKM PKMYT1 PKN1 PKN2 PKN3 PKNOX1 PKNOX2 PKP2
PKP3 PKP4 PLA2G12A PLA2G15 PLA2G4B PLA2G4D PLA2G6 PLAA PLAAT5 PLAC8 PLAG1 PLAGL2 PLAT PLCB1 PLCB3 PLCD1 PLCD3 PLCG1 PLCG2 PLCH1 PLCH2 PLCL1 PLCXD1 PLCXD2 PLD1
PLD2 PLD3 PLD6 PLEC PLEKHA1 PLEKHA2 PLEKHA3 PLEKHA4 PLEKHA6 PLEKHA7 PLEKHA8 PLEKHB1 PLEKHB2 PLEKHF1 PLEKHF2 PLEKHG4 PLEKHG5 PLEKHG6 PLEKHH1 PLEKHH2 PLEKHJ1 PLEKHM1 PLEKHM3 PLEKHO2 PLGRKT
PLIN2 PLIN3 PLIN5 PLK1 PLK3 PLK4 PLLP PLOD1 PLOD2 PLOD3 PLPBP PLPP5 PLPP6 PLPP7 PLPPR1 PLRG1 PLS1 PLSCR1 PLSCR3 PLTP PLXDC1 PLXNA2 PLXNA3 PLXNB1 PLXNB2
PLXNB3 PLXNC1 PLXND1 PM20D2 PMEL PML PMM1 PMM2 PMPCA PMPCB PMS2 PNCK PNKD PNKP PNMA1 PNO1 PNP PNPLA2 PNPLA3 PNPLA6 PNPLA7 PNPLA8 PNPO PNPT1 PNRC1
POC1A POC1B POC1B-GALNT4 POC5 PODXL2 POFUT1 POFUT2 POFUT3 POFUT4 POGK POGLUT1 POGLUT2 POGZ POLA1 POLA2 POLB POLD1 POLD2 POLD3 POLD4 POLDIP2 POLDIP3 POLE POLE2 POLE3
POLG POLH POLI POLK POLL POLM POLN POLQ POLR1A POLR1C POLR1D POLR1E POLR1F POLR1G POLR1H POLR2A POLR2B POLR2C POLR2D POLR2E POLR2F POLR2G POLR2H POLR2I POLR2J
POLR2J3 POLR2K POLR2L POLR2M POLR3A POLR3B POLR3C POLR3D POLR3E POLR3F POLR3G POLR3GL POLR3H POLR3K POLRMT POM121 POM121C POM121L2 POMGNT1 POMGNT2 POMK POMP POMT1 POMT2 POMZP3
PON2 POP1 POP4 POP7 POR POT1 POTEF POU2AF3 POU2F2 POU3F1 POU4F1 POU6F2 PPA1 PPA2 PPAN PPARD PPARGC1A PPARGC1B PPAT PPCDC PPCS PPFIA1 PPFIA3 PPFIBP2 PPHLN1
PPIA PPIB PPIC PPID PPIE PPIF PPIG PPIL2 PPIL3 PPIL4 PPIL6 PPIP5K2 PPL PPM1A PPM1B PPM1E PPM1F PPM1G PPM1H PPM1J PPM1K PPM1M PPM1N PPME1 PPOX
PPP1CA PPP1CB PPP1CC PPP1R10 PPP1R11 PPP1R12A PPP1R12C PPP1R13B PPP1R13L PPP1R14B PPP1R16A PPP1R18 PPP1R1C PPP1R21 PPP1R26 PPP1R35 PPP1R37 PPP1R3B PPP1R3C PPP1R3D PPP1R3E PPP1R42 PPP1R7 PPP1R9A PPP1R9B
PPP2CB PPP2R1A PPP2R1B PPP2R2A PPP2R3B PPP2R3C PPP2R5A PPP2R5B PPP2R5C PPP2R5D PPP2R5E PPP3CB PPP3R1 PPP4C PPP4R1 PPP4R2 PPP4R3A PPP4R3B PPP4R4 PPP5C PPP5D1P PPP6R1 PPP6R2 PPP6R3 PPRC1
PPT1 PPT2 PPTC7 PPWD1 PRADC1 PRAG1 PRAME PRCC PRCD PRCP PRDM10 PRDM16 PRDM4 PRDM8 PRDX1 PRDX3 PRDX4 PRDX5 PRDX6 PRELID1 PRELID3A PREPL PREX1 PRH1 PRICKLE1
PRICKLE3 PRICKLE4 PRIM1 PRIM2 PRIMA1 PRIMPOL PRKAA1 PRKAB1 PRKAB2 PRKACA PRKAR1A PRKAR1B PRKAR2B PRKCA PRKCD PRKCE PRKCG PRKCH PRKCSH PRKCZ PRKD2 PRKDC PRKN PRKRA PRKRIP1
PRLHR PRLR PRMT1 PRMT2 PRMT2IP PRMT3 PRMT5 PRMT7 PRNP PRNT PROC PROCA1 PRODH2 PROKR1 PRORP PROSER3 PROX1 PROZ PRP4K PRPF18 PRPF19 PRPF3 PRPF31 PRPF38A PRPF4
PRPF40A PRPF40B PRPF6 PRPF8 PRPS1 PRPS2 PRPSAP1 PRPSAP2 PRR11 PRR13 PRR14L PRR15 PRR18 PRR29 PRR4 PRR5 PRR7 PRRC2A PRRC2C PRRG2 PRRT1 PRRT1B PRSS12 PRSS27 PRSS48
PRTG PRUNE1 PRUNE2 PRXL2A PRXL2B PRXL2C PSCA PSD PSD4 PSEN1 PSENEN PSG8 PSIP1 PSMA1 PSMA2 PSMA3 PSMA5 PSMA6 PSMA7 PSMB1 PSMB10 PSMB3 PSMB4 PSMB5 PSMB6
PSMB7 PSMB8 PSMB9 PSMC1 PSMC2 PSMC3 PSMC3IP PSMC4 PSMC5 PSMC6 PSMD1 PSMD10 PSMD11 PSMD12 PSMD13 PSMD14 PSMD2 PSMD3 PSMD4 PSMD5 PSMD6 PSMD7 PSMD8 PSMD9 PSME1
PSME2 PSME3 PSME3IP1 PSME4 PSMF1 PSMG1 PSMG2 PSMG3 PSMG4 PSORS1C1 PSPH PSRC1 PSTK PSTPIP1 PTAR1 PTBP1 PTBP2 PTBP3 PTCD1 PTCD3 PTCH1 PTCH2 PTDSS1 PTDSS2 PTEN
PTGDR2 PTGES2 PTGES3 PTGES3L PTGR1 PTGR3 PTK2 PTK2B PTK6 PTK7 PTMA PTMS PTOV1 PTP4A2 PTPA PTPDC1 PTPN1 PTPN11 PTPN12 PTPN14 PTPN21 PTPN23 PTPN3 PTPN4 PTPN6
PTPN9 PTPRA PTPRG PTPRH PTPRK PTPRN PTPRN2 PTPRS PTRH1 PTRH2 PTRHD1 PTS PTTG1 PTTG1IP PUF60 PUM1 PUM2 PUM3 PURB PURG PUS1 PUS10 PUS3 PUS7L PUSL1
PVRIG PWP1 PWP2 PWWP2A PWWP3A PXDC1 PXK PXMP2 PXN PXT1 PYCR1 PYCR2 PYCR3 PYGB PYGL PYGO2 PYM1 PYROXD1 PYROXD2 PYURF QARS1 QKI QNG1 QPCTL QRICH1
QRSL1 QSOX1 QSOX2 QTGAL QTMAN QTRT1 QTRT2 R3HCC1 R3HDM1 R3HDM2 RAB10 RAB11A RAB11FIP1 RAB11FIP2 RAB11FIP3 RAB11FIP4 RAB11FIP5 RAB13 RAB14 RAB15 RAB17 RAB18 RAB1A RAB21 RAB22A
RAB24 RAB26 RAB27A RAB28 RAB29 RAB2A RAB2B RAB30 RAB31 RAB35 RAB36 RAB37 RAB39A RAB39B RAB3C RAB3D RAB3GAP2 RAB3IL1 RAB40B RAB40C RAB42 RAB43 RAB4A RAB4B RAB5A
RAB5B RAB5C RAB5IF RAB6A RAB7A RAB8A RAB8B RABAC1 RABEP1 RABEP2 RABEPK RABGAP1 RABGAP1L RABGEF1 RABGGTA RABGGTB RABIF RABL2A RABL2B RABL3 RABL6 RAC3 RACGAP1 RACK1 RAD1
RAD17 RAD18 RAD21 RAD21L1 RAD23A RAD23B RAD50 RAD51 RAD51AP1 RAD51B RAD51C RAD51D RAD52 RAD54B RAD54L RAD9A RAD9B RADX RAE1 RAF1 RAG1 RAI1 RAI14 RALA RALB
RALGAPA2 RALGAPB RALGDS RALGPS1 RALGPS2 RALY RAMAC RAMP1 RAN RANBP1 RANBP10 RANBP2 RANBP3 RANBP6 RANBP9 RANGAP1 RAP1B RAP1GAP RAP1GAP2 RAP2B RAP2C RAPGEF3 RAPGEF4 RAPGEF6 RAPH1
RARA RARRES2 RARS1 RARS2 RASA4 RASAL1 RASAL2 RASD1 RASGEF1B RASGRF1 RASGRP2 RASL10B RASL11A RASSF1 RASSF3 RASSF4 RASSF5 RASSF7 RAVER1 RB1 RB1CC1 RBAK RBAK-RBAKDN RBBP4 RBBP5
RBBP6 RBBP7 RBBP8 RBBP9 RBCK1 RBFA RBFOX2 RBKS RBL1 RBL2 RBM12 RBM14 RBM15B RBM17 RBM18 RBM19 RBM22 RBM23 RBM25 RBM26 RBM27 RBM28 RBM3 RBM33 RBM34
RBM39 RBM4 RBM41 RBM42 RBM45 RBM47 RBM48 RBM4B RBM5 RBM6 RBM7 RBM8A RBMS1 RBMX RBMX2 RBMXL1 RBP4 RBPJ RBPMS RBSN RBX1 RC3H1 RC3H2 RCAN1 RCAN3
RCBTB1 RCC1 RCC1L RCC2 RCCD1 RCE1 RCHY1 RCL1 RCN1 RCN2 RCOR1 RCOR2 RCOR3 RDH10 RDH11 RDH14 RECQL RECQL4 RECQL5 REEP3 REEP4 REEP6 REG4 REL RELA
